# CD8 T cell, Undefined, Colorectal cancer liver metastasis

Organism: Homo sapiens
Source: CellMarker 2.0
Tissue: Undefined
Condition: Colorectal cancer liver metastasis

Marker genes (1):
- CD8A (CD8 subunit alpha): experiment (PMID 34417225)

Papers: Spatiotemporal Immune Landscape of Colorectal Cancer Liver Metastasis at Single-Cell Level. Cancer discovery 2021 (PMID 34417225)
